# UTP15

Organism: Homo sapiens
Source: Harmonizome dataset Pathway Commons Protein-Protein Interactions
Set type: interacting protein
Association: protein-protein associations from low-throughput or high-throughput protein-protein interaction data
Measurement: association by data aggregation

UTP15, U3 small nucleolar ribonucleoprotein, homolog (S. cerevisiae).  (NCBI Entrez Gene Database, 84135)

Genes (12):
BRIX1, CUL3, MYC, PARP2, RNF2, RPS8, SIRT7, SUZ12, UBC, UBD, UBR5, UTP4

Link: http://www.ncbi.nlm.nih.gov/gene/84135
